ZIC2 (Homo sapiens): relations recorded in MSigDB transcription factor motif sets

ZIC2 controls expression of AAMDC; ABR; ADAMTS1; ALKBH6; AMDHD2; AMMECR1L; ANKRD13B; ASB15; ATP2C1; BAG6; BARHL1; BAZ2A; BBS1; BDNF; BECN1; CA10; CA3; CA9; CADM2; CALB1; CALR; CASKIN2; CASZ1; CBX6; CCDC71L.
ZIC2 controls expression of CD19; CDK6; CERCAM; CHRNB2; CKB; CLDN6; CLTC; COL27A1; COL7A1; CORO6; CPNE1; CRB2; CRYAB; CSDE1; CTNNBIP1; CTNND1; CXXC5; CYP26A1; CYP26B1; DAAM1; DAB1; DACT3; DCTN3; DHRS3; DHX30.
ZIC2 controls expression of DHX40; DLGAP4; DLL4; DNAJB5; DOLPP1; DYNLL1; EBP; EDN3; EIF4A1; ERBB3; ETV6; FAM222B; FAM91A1; FANCD2; FASTK; FAXDC2; FBRS; FBXW7; FES; FGF12; FGF13; FGF20; FLVCR2; FNBP1; FOXP1.
ZIC2 controls expression of FSTL1; GABRA1; GATA6; GHR; GLI1; GNAO1; GNAS; GPM6A; GPR85; GRIN2D; H1-0; HDDC3; HEXIM2; HOXA10; HOXB2; HOXB4; HOXB8; HOXB9; HOXD13; HPCA; HPX; HR; HSPB2; HSPH1; IL10.
ZIC2 controls expression of IL11; IL17RC; IMPDH1; IRF9; KCNA1; KCNC1; KCND2; KCNJ10; KCNK3; KDM6A; KLHL5; KTN1; LAMC2; LMAN2L; LRP1; LRP8; LRRK1; LRRTM1; LRRTM3; LYST; MACF1; MAP1A; MAP4; MAPK10; MARCHF7.
ZIC2 controls expression of MCRS1; MEA1; MEGF8; MEPCE; METTL4; MLLT6; MORF4L1; MTUS1; MUCL3; MUSK; MYCN; NDC80; NELL2; NFYA; NIPBL; NKX2-2; NKX2-8; NLGN2; NLGN3; NME3; NOG; NOL4; NTN3; OARD1; ODAD3.
ZIC2 controls expression of OGG1; OGT; ORC4; OSBPL2; PAGR1; PATL1; PCDH10; PCGF2; PDLIM2; PHF12; PHF6; PI16; PI4KB; PIM1; PKP4; PLXDC2; PPP1R16B; PPP2R5E; PRDM10; PRKAG1; PRKCSH; PRMT1; PRX; PTCH1; PTCH2.
ZIC2 controls expression of PTK7; PTPN1; PURA; RAB11A; RAB1B; RAB22A; RAB6B; RAC1; RAD52; RARG; RASSF2; RBBP6; RBM12; REL; RHO; RIN1; RPS6KA5; RSF1; SCRT2; SDCBP2; SEMA3B; SEMA6C; SESN2; SFPQ; SLC25A11.
ZIC2 controls expression of SLC4A10; SLC5A1; SMAP1; SMOC1; SOX12; SOX15; SPMIP6; SYNCRIP; TENM1; TENT5A; TGIF1; TIMP3; TLK2; TMEM132E-DT; TMEM150A; TMEM196; TMEM255A; TNNC2; TOB2; TP53; TP53BP1; TRAF3IP2; TRERF1; TRIM33; TSC22D4.
ZIC2 controls expression of TSSK2; UBALD2; UBE2A; UBE2K; UNC45A; USP2; UTY; VCPIP1; VPS13B; WDR13; WDR82; WRAP53; YARS1; YWHAG; ZBTB32; ZCWPW1; ZDHHC15; ZFP36L1; ZMYM3; ZMYND11; ZMYND8; ZNF384; ZNF385A; ZNF462; ZNF574.
ZIC2 has its expression controlled by AHR; CEBPA; ESR1; FOXC1; FOXO4; GTF2A1; GTF2A2; HIF1A; HNF1A; HNF4A; MAZ; NF1; NR3C1; PAX4; PBX1; POU1F1; POU2F1; RXRA; RXRB; SOX5; SOX9; SPI1; SRY; TCF3; TEF.
ZIC2 has its expression controlled by TFCP2; ZBTB14.